Compound: PD170540
Species: Homo sapiens
Database: Probes & Drugs

Targets (7):
- F10 (coagulation factor X): cellular pActivity 4.1
- F2 (coagulation factor II, thrombin): cellular pActivity 4.5
- KLK14 (kallikrein related peptidase 14): cellular pActivity 4.4
- KLK5 (kallikrein related peptidase 5): covalent; biochemical pActivity 7.5; cellular pActivity 7.5
- KLK8 (kallikrein related peptidase 8): cellular pActivity 4.9
- KLKB1 (kallikrein B1): cellular pActivity 5.9
- ST14 (ST14 transmembrane serine protease matriptase): biochemical pActivity 4.6
